Organism: Homo sapiens
Source: DrugCentral

Targets (16):
- GABRB2 (gamma-aminobutyric acid type A receptor subunit beta2): positive modulator; mechanism of action; ion channel
- GABRA5 (gamma-aminobutyric acid type A receptor subunit alpha5): positive modulator; mechanism of action; ion channel
- GABRE (gamma-aminobutyric acid type A receptor subunit epsilon): positive modulator; mechanism of action; ion channel
- GABRP (gamma-aminobutyric acid type A receptor subunit pi): positive modulator; mechanism of action; ion channel
- GABRA1 (gamma-aminobutyric acid type A receptor subunit alpha1): positive modulator; mechanism of action; ion channel
- GABRD (gamma-aminobutyric acid type A receptor subunit delta): positive modulator; mechanism of action; ion channel
- GABRG3 (gamma-aminobutyric acid type A receptor subunit gamma3): positive modulator; mechanism of action; ion channel
- GABRA2 (gamma-aminobutyric acid type A receptor subunit alpha2): positive modulator; mechanism of action; ion channel
- GABRG1 (gamma-aminobutyric acid type A receptor subunit gamma1): positive modulator; mechanism of action; ion channel
- GABRB1 (gamma-aminobutyric acid type A receptor subunit beta1): positive modulator; mechanism of action; ion channel
- GABRB3 (gamma-aminobutyric acid type A receptor subunit beta3): positive modulator; mechanism of action; ion channel
- GABRQ (gamma-aminobutyric acid type A receptor subunit theta): positive modulator; mechanism of action; ion channel
- GABRG2 (gamma-aminobutyric acid type A receptor subunit gamma2): positive modulator; mechanism of action; ion channel
- GABRA6 (gamma-aminobutyric acid type A receptor subunit alpha6): positive modulator; mechanism of action; ion channel
- GABRA4 (gamma-aminobutyric acid type A receptor subunit alpha4): positive modulator; mechanism of action; ion channel
- GABRA3 (gamma-aminobutyric acid type A receptor subunit alpha3): positive modulator; mechanism of action; ion channel

Compound: triclofos
